Organism: Homo sapiens
Source: miEAA, GO Annotations indirect mature

microRNAs (67):
hsa-miR-6879-3p hsa-miR-377-5p hsa-miR-562 hsa-miR-500b-3p hsa-miR-30b-3p hsa-miR-5698 hsa-miR-2114-3p hsa-miR-1273h-5p hsa-miR-6736-3p hsa-miR-4797-5p hsa-miR-6780a-5p hsa-miR-106b-5p hsa-miR-124-3p hsa-miR-3689b-3p hsa-miR-4719 hsa-miR-511-5p hsa-miR-6086 hsa-miR-6830-3p hsa-miR-143-5p hsa-miR-3664-5p hsa-miR-215-3p hsa-miR-185-5p hsa-miR-7851-3p hsa-miR-3135b hsa-miR-3614-5p
hsa-miR-5693 hsa-miR-2467-3p hsa-miR-6499-3p hsa-miR-6779-5p hsa-miR-4639-3p hsa-miR-4642 hsa-miR-3192-5p hsa-miR-3689c hsa-miR-4770 hsa-miR-4756-3p hsa-miR-106a-3p hsa-miR-1910-3p hsa-miR-6773-3p hsa-miR-6787-3p hsa-miR-3177-5p hsa-miR-6088 hsa-miR-6765-5p hsa-miR-122-5p hsa-miR-3689a-3p hsa-miR-3197 hsa-miR-1255b-5p hsa-miR-6500-3p hsa-miR-4257 hsa-miR-6823-3p hsa-miR-6794-3p
hsa-miR-4430 hsa-let-7g-3p hsa-let-7a-2-3p hsa-miR-548an hsa-miR-4306 hsa-miR-4684-3p hsa-miR-3681-3p hsa-miR-143-3p hsa-miR-6511a-5p hsa-miR-3652 hsa-miR-1255a hsa-miR-4280 hsa-miR-142-3p hsa-miR-216a-3p hsa-miR-5582-5p hsa-miR-128-3p hsa-miR-504-3p

microRNA set: response to anisomycin (GO:0072739)
